GATA4 (GATA binding protein 4) (part 3 of 8)
Homo sapiens, GTRD 20.06

Method: at least one ChIP-seq meta-cluster of the factor in the promoter, -1000 to +100 bp from the transcription start site

Bound genes, continued:
ENSG00000168852, ENSG00000169075, ENSG00000169084, ENSG00000169093, ENSG00000170919, ENSG00000171570, ENSG00000172014, ENSG00000172974, ENSG00000174495, ENSG00000174680, ENSG00000174840, ENSG00000174912, ENSG00000176124, ENSG00000176654, ENSG00000176700, ENSG00000176912, ENSG00000176933, ENSG00000177337, ENSG00000177447, ENSG00000177822, ENSG00000178082, ENSG00000178636, ENSG00000178882, ENSG00000179038, ENSG00000179082,
ENSG00000179362, ENSG00000179420, ENSG00000180071, ENSG00000180385, ENSG00000180867, ENSG00000181135, ENSG00000181222, ENSG00000181355, ENSG00000182621, ENSG00000182912, ENSG00000182921, ENSG00000183514, ENSG00000183929, ENSG00000184012, ENSG00000184220, ENSG00000185168, ENSG00000186047, ENSG00000186076, ENSG00000186184, ENSG00000186301, ENSG00000186369, ENSG00000186448, ENSG00000186676, ENSG00000186854, ENSG00000187534,
ENSG00000188002, ENSG00000188086, ENSG00000188185, ENSG00000188280, ENSG00000188365, ENSG00000188850, ENSG00000188985, ENSG00000196096, ENSG00000196295, ENSG00000196383, ENSG00000196433, ENSG00000196605, ENSG00000196656, ENSG00000196826, ENSG00000197099, ENSG00000197182, ENSG00000197445, ENSG00000197536, ENSG00000197744, ENSG00000197912, ENSG00000197943, ENSG00000198948, ENSG00000199691, ENSG00000199906, ENSG00000199975,
ENSG00000200084, ENSG00000200304, ENSG00000200895, ENSG00000201533, ENSG00000201628, ENSG00000201931, ENSG00000203441, ENSG00000203497, ENSG00000203546, ENSG00000203706, ENSG00000203709, ENSG00000203761, ENSG00000203804, ENSG00000204055, ENSG00000204352, ENSG00000204399, ENSG00000204529, ENSG00000204685, ENSG00000204860, ENSG00000204872, ENSG00000205105, ENSG00000205361, ENSG00000205464, ENSG00000205534, ENSG00000205622,
ENSG00000205625, ENSG00000205682, ENSG00000205794, ENSG00000205822, ENSG00000206120, ENSG00000206145, ENSG00000206417, ENSG00000206549, ENSG00000206828, ENSG00000207922, ENSG00000212127, ENSG00000212528, ENSG00000212978, ENSG00000213025, ENSG00000213069, ENSG00000213076, ENSG00000213108, ENSG00000213148, ENSG00000213150, ENSG00000213157, ENSG00000213160, ENSG00000213172, ENSG00000213204, ENSG00000213234, ENSG00000213297,
ENSG00000213449, ENSG00000213549, ENSG00000213561, ENSG00000213574, ENSG00000213594, ENSG00000213601, ENSG00000213711, ENSG00000213839, ENSG00000213871, ENSG00000213872, ENSG00000213877, ENSG00000213888, ENSG00000213904, ENSG00000213946, ENSG00000213981, ENSG00000214031, ENSG00000214077, ENSG00000214121, ENSG00000214145, ENSG00000214189, ENSG00000214200, ENSG00000214289, ENSG00000214298, ENSG00000214439, ENSG00000214559,
ENSG00000214584, ENSG00000214759, ENSG00000214772, ENSG00000214796, ENSG00000214900, ENSG00000214976, ENSG00000214999, ENSG00000215006, ENSG00000215049, ENSG00000215086, ENSG00000215110, ENSG00000215146, ENSG00000215154, ENSG00000215296, ENSG00000215380, ENSG00000215409, ENSG00000215447, ENSG00000215464, ENSG00000215478, ENSG00000215480, ENSG00000215483, ENSG00000215790, ENSG00000215802, ENSG00000215838, ENSG00000215878,
ENSG00000215900, ENSG00000216324, ENSG00000216331, ENSG00000216352, ENSG00000216364, ENSG00000216378, ENSG00000216519, ENSG00000216624, ENSG00000216775, ENSG00000216906, ENSG00000217041, ENSG00000217078, ENSG00000217094, ENSG00000217120, ENSG00000217372, ENSG00000217495, ENSG00000217746, ENSG00000217776, ENSG00000217801, ENSG00000217825, ENSG00000217862, ENSG00000218180, ENSG00000218483, ENSG00000218617, ENSG00000218672,
ENSG00000218676, ENSG00000218976, ENSG00000218986, ENSG00000218996, ENSG00000219085, ENSG00000219159, ENSG00000219163, ENSG00000219222, ENSG00000219284, ENSG00000219302, ENSG00000219314, ENSG00000219375, ENSG00000219491, ENSG00000219532, ENSG00000219666, ENSG00000219993, ENSG00000220378, ENSG00000220412, ENSG00000220506, ENSG00000220739, ENSG00000220748, ENSG00000220804, ENSG00000221042, ENSG00000221514, ENSG00000221562,
ENSG00000222024, ENSG00000222604, ENSG00000223006, ENSG00000223039, ENSG00000223396, ENSG00000223473, ENSG00000223478, ENSG00000223479, ENSG00000223485, ENSG00000223508, ENSG00000223528, ENSG00000223546, ENSG00000223562, ENSG00000223575, ENSG00000223586, ENSG00000223615, ENSG00000223635, ENSG00000223669, ENSG00000223725, ENSG00000223734, ENSG00000223741, ENSG00000223745, ENSG00000223787, ENSG00000223791, ENSG00000223797,
ENSG00000223799, ENSG00000223813, ENSG00000223815, ENSG00000223899, ENSG00000223910, ENSG00000223935, ENSG00000224001, ENSG00000224032, ENSG00000224043, ENSG00000224063, ENSG00000224078, ENSG00000224136, ENSG00000224149, ENSG00000224157, ENSG00000224167, ENSG00000224208, ENSG00000224238, ENSG00000224289, ENSG00000224291, ENSG00000224302, ENSG00000224311, ENSG00000224321, ENSG00000224322, ENSG00000224352, ENSG00000224358,
ENSG00000224367, ENSG00000224407, ENSG00000224410, ENSG00000224412, ENSG00000224415, ENSG00000224505, ENSG00000224556, ENSG00000224570, ENSG00000224579, ENSG00000224594, ENSG00000224614, ENSG00000224616, ENSG00000224632, ENSG00000224647, ENSG00000224680, ENSG00000224685, ENSG00000224727, ENSG00000224758, ENSG00000224776, ENSG00000224786, ENSG00000224795, ENSG00000224815, ENSG00000224820, ENSG00000224858, ENSG00000224897,
ENSG00000224911, ENSG00000224916, ENSG00000224944, ENSG00000224988, ENSG00000225039, ENSG00000225046, ENSG00000225078, ENSG00000225138, ENSG00000225169, ENSG00000225173, ENSG00000225216, ENSG00000225226, ENSG00000225234, ENSG00000225297, ENSG00000225302, ENSG00000225329, ENSG00000225385, ENSG00000225413, ENSG00000225418, ENSG00000225427, ENSG00000225506, ENSG00000225507, ENSG00000225511, ENSG00000225530, ENSG00000225613,
ENSG00000225650, ENSG00000225674, ENSG00000225711, ENSG00000225712, ENSG00000225727, ENSG00000225746, ENSG00000225760, ENSG00000225762, ENSG00000225779, ENSG00000225806, ENSG00000225808, ENSG00000225813, ENSG00000225832, ENSG00000225850, ENSG00000225864, ENSG00000225914, ENSG00000225928, ENSG00000225935, ENSG00000225964, ENSG00000225969, ENSG00000225975, ENSG00000225981, ENSG00000226024, ENSG00000226046, ENSG00000226048,
ENSG00000226074, ENSG00000226110, ENSG00000226133, ENSG00000226149, ENSG00000226200, ENSG00000226212, ENSG00000226240, ENSG00000226314, ENSG00000226330, ENSG00000226340, ENSG00000226352, ENSG00000226355, ENSG00000226363, ENSG00000226396, ENSG00000226412, ENSG00000226419, ENSG00000226425, ENSG00000226441, ENSG00000226465, ENSG00000226519, ENSG00000226536, ENSG00000226580, ENSG00000226652, ENSG00000226666, ENSG00000226756,
ENSG00000226781, ENSG00000226790, ENSG00000226803, ENSG00000226819, ENSG00000226853, ENSG00000226856, ENSG00000226859, ENSG00000226864, ENSG00000226912, ENSG00000226944, ENSG00000226962, ENSG00000226965, ENSG00000226968, ENSG00000227014, ENSG00000227028, ENSG00000227036, ENSG00000227038, ENSG00000227097, ENSG00000227110, ENSG00000227175, ENSG00000227176, ENSG00000227177, ENSG00000227183, ENSG00000227195, ENSG00000227215,
ENSG00000227224, ENSG00000227227, ENSG00000227245, ENSG00000227257, ENSG00000227307, ENSG00000227371, ENSG00000227406, ENSG00000227454, ENSG00000227482, ENSG00000227487, ENSG00000227492, ENSG00000227509, ENSG00000227540, ENSG00000227589, ENSG00000227590, ENSG00000227615, ENSG00000227634, ENSG00000227653, ENSG00000227671, ENSG00000227682, ENSG00000227702, ENSG00000227773, ENSG00000227775, ENSG00000227790, ENSG00000227803,
ENSG00000227813, ENSG00000227835, ENSG00000227854, ENSG00000227887, ENSG00000227910, ENSG00000227946, ENSG00000228007, ENSG00000228015, ENSG00000228043, ENSG00000228044, ENSG00000228056, ENSG00000228082, ENSG00000228144, ENSG00000228161, ENSG00000228169, ENSG00000228173, ENSG00000228175, ENSG00000228201, ENSG00000228236, ENSG00000228242, ENSG00000228262, ENSG00000228265, ENSG00000228274, ENSG00000228288, ENSG00000228289,
ENSG00000228293, ENSG00000228323, ENSG00000228327, ENSG00000228350, ENSG00000228393, ENSG00000228404, ENSG00000228430, ENSG00000228437, ENSG00000228438, ENSG00000228453, ENSG00000228481, ENSG00000228482, ENSG00000228507, ENSG00000228512, ENSG00000228616, ENSG00000228624, ENSG00000228643, ENSG00000228663, ENSG00000228700, ENSG00000228709, ENSG00000228737, ENSG00000228750, ENSG00000228782, ENSG00000228791, ENSG00000228801,
ENSG00000228825, ENSG00000228837, ENSG00000228839, ENSG00000228903, ENSG00000228917, ENSG00000228918, ENSG00000228933, ENSG00000229016, ENSG00000229086, ENSG00000229093, ENSG00000229104, ENSG00000229127, ENSG00000229143, ENSG00000229155, ENSG00000229165, ENSG00000229276, ENSG00000229291, ENSG00000229299, ENSG00000229385, ENSG00000229386, ENSG00000229388, ENSG00000229437, ENSG00000229473, ENSG00000229498, ENSG00000229539,
ENSG00000229559, ENSG00000229582, ENSG00000229609, ENSG00000229612, ENSG00000229626, ENSG00000229652, ENSG00000229666, ENSG00000229715, ENSG00000229723, ENSG00000229766, ENSG00000229792, ENSG00000229836, ENSG00000229840, ENSG00000229917, ENSG00000229922, ENSG00000229931, ENSG00000229938, ENSG00000229947, ENSG00000229989, ENSG00000230021, ENSG00000230024, ENSG00000230046, ENSG00000230084, ENSG00000230091, ENSG00000230101,
ENSG00000230124, ENSG00000230138, ENSG00000230185, ENSG00000230201, ENSG00000230212, ENSG00000230237, ENSG00000230287, ENSG00000230295, ENSG00000230300, ENSG00000230310, ENSG00000230372, ENSG00000230400, ENSG00000230427, ENSG00000230438, ENSG00000230457, ENSG00000230525, ENSG00000230526, ENSG00000230530, ENSG00000230555, ENSG00000230570, ENSG00000230593, ENSG00000230612, ENSG00000230617, ENSG00000230621, ENSG00000230630,
ENSG00000230641, ENSG00000230647, ENSG00000230658, ENSG00000230695, ENSG00000230710, ENSG00000230731, ENSG00000230739, ENSG00000230789, ENSG00000230832, ENSG00000230866, ENSG00000230879, ENSG00000230882, ENSG00000230910, ENSG00000230918, ENSG00000230952, ENSG00000230953, ENSG00000230955, ENSG00000230980, ENSG00000231017, ENSG00000231034, ENSG00000231153, ENSG00000231154, ENSG00000231160, ENSG00000231170, ENSG00000231188,
ENSG00000231196, ENSG00000231210, ENSG00000231294, ENSG00000231300, ENSG00000231304, ENSG00000231310, ENSG00000231345, ENSG00000231369, ENSG00000231378, ENSG00000231397, ENSG00000231409, ENSG00000231424, ENSG00000231461, ENSG00000231471, ENSG00000231544, ENSG00000231564, ENSG00000231579, ENSG00000231584, ENSG00000231622, ENSG00000231643, ENSG00000231648, ENSG00000231650, ENSG00000231653, ENSG00000231711, ENSG00000231739,
ENSG00000231747, ENSG00000231762, ENSG00000231770, ENSG00000231840, ENSG00000231856, ENSG00000231906, ENSG00000231909, ENSG00000231916, ENSG00000231933, ENSG00000231947, ENSG00000231988, ENSG00000232022, ENSG00000232065, ENSG00000232073, ENSG00000232096, ENSG00000232098, ENSG00000232101, ENSG00000232104, ENSG00000232115, ENSG00000232167, ENSG00000232174, ENSG00000232212, ENSG00000232228, ENSG00000232260, ENSG00000232298,
ENSG00000232342, ENSG00000232412, ENSG00000232445, ENSG00000232455, ENSG00000232467, ENSG00000232474, ENSG00000232480, ENSG00000232491, ENSG00000232498, ENSG00000232504, ENSG00000232518, ENSG00000232595, ENSG00000232606, ENSG00000232608, ENSG00000232633, ENSG00000232663, ENSG00000232702, ENSG00000232734, ENSG00000232756, ENSG00000232788, ENSG00000232807, ENSG00000232809, ENSG00000232848, ENSG00000232855, ENSG00000232874,
ENSG00000232896, ENSG00000232912, ENSG00000232947, ENSG00000232951, ENSG00000233040, ENSG00000233058, ENSG00000233073, ENSG00000233081, ENSG00000233098, ENSG00000233117, ENSG00000233118, ENSG00000233203, ENSG00000233235, ENSG00000233236, ENSG00000233246, ENSG00000233255, ENSG00000233367, ENSG00000233387, ENSG00000233396, ENSG00000233405, ENSG00000233460, ENSG00000233483, ENSG00000233491, ENSG00000233492, ENSG00000233509,
ENSG00000233528, ENSG00000233529, ENSG00000233581, ENSG00000233643, ENSG00000233661, ENSG00000233664, ENSG00000233672, ENSG00000233674, ENSG00000233723, ENSG00000233730, ENSG00000233766, ENSG00000233780, ENSG00000233797, ENSG00000233806, ENSG00000233818, ENSG00000233825, ENSG00000233836, ENSG00000233850, ENSG00000233860, ENSG00000233951, ENSG00000233975, ENSG00000234001, ENSG00000234076, ENSG00000234159, ENSG00000234207,
ENSG00000234233, ENSG00000234265, ENSG00000234323, ENSG00000234350, ENSG00000234352, ENSG00000234354, ENSG00000234494, ENSG00000234509, ENSG00000234518, ENSG00000234567, ENSG00000234604, ENSG00000234626, ENSG00000234636, ENSG00000234678, ENSG00000234690, ENSG00000234721, ENSG00000234773, ENSG00000234775, ENSG00000234811, ENSG00000234816, ENSG00000234925, ENSG00000234999, ENSG00000235009, ENSG00000235042, ENSG00000235050,
ENSG00000235060, ENSG00000235083, ENSG00000235084, ENSG00000235088, ENSG00000235108, ENSG00000235159, ENSG00000235182, ENSG00000235278, ENSG00000235319, ENSG00000235354, ENSG00000235382, ENSG00000235420, ENSG00000235491, ENSG00000235494, ENSG00000235495, ENSG00000235497, ENSG00000235501, ENSG00000235514, ENSG00000235532, ENSG00000235549, ENSG00000235628, ENSG00000235645, ENSG00000235663, ENSG00000235679, ENSG00000235685,
ENSG00000235689, ENSG00000235734, ENSG00000235743, ENSG00000235790, ENSG00000235813, ENSG00000235822, ENSG00000235871, ENSG00000235910, ENSG00000235911, ENSG00000235924, ENSG00000235930, ENSG00000235944, ENSG00000235945, ENSG00000236005, ENSG00000236008, ENSG00000236021, ENSG00000236030, ENSG00000236053, ENSG00000236094, ENSG00000236107, ENSG00000236153, ENSG00000236172, ENSG00000236182, ENSG00000236200, ENSG00000236248,
ENSG00000236269, ENSG00000236292, ENSG00000236307, ENSG00000236327, ENSG00000236343, ENSG00000236352, ENSG00000236439, ENSG00000236445, ENSG00000236480, ENSG00000236514, ENSG00000236519, ENSG00000236591, ENSG00000236617, ENSG00000236658, ENSG00000236677, ENSG00000236712, ENSG00000236714, ENSG00000236751, ENSG00000236770, ENSG00000236790, ENSG00000236807, ENSG00000236827, ENSG00000236861, ENSG00000236932, ENSG00000236942,
ENSG00000237021, ENSG00000237054, ENSG00000237074, ENSG00000237137, ENSG00000237139, ENSG00000237158, ENSG00000237166, ENSG00000237174, ENSG00000237193, ENSG00000237212, ENSG00000237234, ENSG00000237273, ENSG00000237285, ENSG00000237298, ENSG00000237301, ENSG00000237319, ENSG00000237352, ENSG00000237363, ENSG00000237436, ENSG00000237490, ENSG00000237499, ENSG00000237525, ENSG00000237528, ENSG00000237609, ENSG00000237637,
ENSG00000237646, ENSG00000237672, ENSG00000237701, ENSG00000237704, ENSG00000237705, ENSG00000237722, ENSG00000237753, ENSG00000237775, ENSG00000237797, ENSG00000237831, ENSG00000237854, ENSG00000237861, ENSG00000237864, ENSG00000237879, ENSG00000237945, ENSG00000237947, ENSG00000237980, ENSG00000237982, ENSG00000238045, ENSG00000238048, ENSG00000238055, ENSG00000238058, ENSG00000238061, ENSG00000238065, ENSG00000238077,
ENSG00000238123, ENSG00000238132, ENSG00000238139, ENSG00000238150, ENSG00000238199, ENSG00000238224, ENSG00000238231, ENSG00000238266, ENSG00000238287, ENSG00000238290, ENSG00000239112, ENSG00000239293, ENSG00000239332, ENSG00000239351, ENSG00000239408, ENSG00000239445, ENSG00000239453, ENSG00000239523, ENSG00000239569, ENSG00000239659, ENSG00000239696, ENSG00000239793, ENSG00000239828, ENSG00000239941, ENSG00000239969,
ENSG00000239985, ENSG00000239995, ENSG00000240050, ENSG00000240163, ENSG00000240216, ENSG00000240338, ENSG00000240373, ENSG00000240375, ENSG00000240429, ENSG00000240524, ENSG00000240535, ENSG00000240579, ENSG00000240666, ENSG00000240751, ENSG00000240759, ENSG00000240774, ENSG00000240790, ENSG00000240793, ENSG00000240875, ENSG00000240974, ENSG00000240992, ENSG00000241067, ENSG00000241143, ENSG00000241146, ENSG00000241202,
ENSG00000241211, ENSG00000241228, ENSG00000241358, ENSG00000241411, ENSG00000241573, ENSG00000241592, ENSG00000241661, ENSG00000241690, ENSG00000241754, ENSG00000241767, ENSG00000241907, ENSG00000241990, ENSG00000241991, ENSG00000241993, ENSG00000242073, ENSG00000242136, ENSG00000242154, ENSG00000242180, ENSG00000242242, ENSG00000242308, ENSG00000242314, ENSG00000242337, ENSG00000242440, ENSG00000242527, ENSG00000242552,
ENSG00000242573, ENSG00000242598, ENSG00000242602, ENSG00000242634, ENSG00000242640, ENSG00000242736, ENSG00000242759, ENSG00000242770, ENSG00000242797, ENSG00000242816, ENSG00000242850, ENSG00000243024, ENSG00000243027, ENSG00000243193, ENSG00000243276, ENSG00000243280, ENSG00000243295, ENSG00000243402, ENSG00000243498, ENSG00000243501, ENSG00000243514, ENSG00000243538, ENSG00000243584, ENSG00000243621, ENSG00000243635,
ENSG00000243680, ENSG00000243694, ENSG00000243766, ENSG00000243802, ENSG00000243832, ENSG00000244009, ENSG00000244036, ENSG00000244153, ENSG00000244167, ENSG00000244213, ENSG00000244286, ENSG00000244300, ENSG00000244301, ENSG00000244479, ENSG00000244510, ENSG00000244513, ENSG00000244559, ENSG00000244560, ENSG00000244619, ENSG00000244627, ENSG00000244652, ENSG00000244879, ENSG00000245059, ENSG00000245112, ENSG00000245281,
ENSG00000245322, ENSG00000245330, ENSG00000245526, ENSG00000245552, ENSG00000245694, ENSG00000245750, ENSG00000245768, ENSG00000245904, ENSG00000245910, ENSG00000245958, ENSG00000246250, ENSG00000246263, ENSG00000246316, ENSG00000246334, ENSG00000246560, ENSG00000246596, ENSG00000246877, ENSG00000246889, ENSG00000246898, ENSG00000246982, ENSG00000247199, ENSG00000247311, ENSG00000247324, ENSG00000247373, ENSG00000247570,
ENSG00000247699, ENSG00000247735, ENSG00000247844, ENSG00000247872, ENSG00000247993, ENSG00000248019, ENSG00000248101, ENSG00000248121, ENSG00000248156, ENSG00000248161, ENSG00000248180, ENSG00000248192, ENSG00000248216, ENSG00000248222, ENSG00000248275, ENSG00000248288, ENSG00000248394, ENSG00000248397, ENSG00000248415, ENSG00000248461, ENSG00000248491, ENSG00000248503, ENSG00000248539, ENSG00000248577, ENSG00000248587,
ENSG00000248640, ENSG00000248668, ENSG00000248705, ENSG00000248803, ENSG00000248807, ENSG00000248821, ENSG00000248861, ENSG00000248884, ENSG00000248921, ENSG00000248924, ENSG00000248925, ENSG00000248926, ENSG00000249002, ENSG00000249004, ENSG00000249006, ENSG00000249047, ENSG00000249055, ENSG00000249069, ENSG00000249084, ENSG00000249085, ENSG00000249092, ENSG00000249112, ENSG00000249141, ENSG00000249157, ENSG00000249237,
ENSG00000249240, ENSG00000249245, ENSG00000249262, ENSG00000249287, ENSG00000249293, ENSG00000249307, ENSG00000249319, ENSG00000249333, ENSG00000249352, ENSG00000249353, ENSG00000249359, ENSG00000249378, ENSG00000249406, ENSG00000249472, ENSG00000249494, ENSG00000249519, ENSG00000249522, ENSG00000249551, ENSG00000249572, ENSG00000249590, ENSG00000249599, ENSG00000249623, ENSG00000249673, ENSG00000249679, ENSG00000249686,
ENSG00000249735, ENSG00000249738, ENSG00000249740, ENSG00000249741, ENSG00000249776, ENSG00000249798, ENSG00000249820, ENSG00000249846, ENSG00000249849, ENSG00000249852, ENSG00000249881, ENSG00000249898, ENSG00000249930, ENSG00000249950, ENSG00000249960, ENSG00000249986, ENSG00000250061, ENSG00000250068, ENSG00000250091, ENSG00000250103, ENSG00000250106, ENSG00000250114, ENSG00000250129, ENSG00000250147, ENSG00000250174,
ENSG00000250222, ENSG00000250247, ENSG00000250256, ENSG00000250257, ENSG00000250258, ENSG00000250264, ENSG00000250271, ENSG00000250299, ENSG00000250313, ENSG00000250330, ENSG00000250339, ENSG00000250341, ENSG00000250349, ENSG00000250362, ENSG00000250376, ENSG00000250384, ENSG00000250398, ENSG00000250424, ENSG00000250437, ENSG00000250496, ENSG00000250508, ENSG00000250519, ENSG00000250529, ENSG00000250603, ENSG00000250619,
ENSG00000250622, ENSG00000250629, ENSG00000250634, ENSG00000250644, ENSG00000250655, ENSG00000250656, ENSG00000250658, ENSG00000250678, ENSG00000250728, ENSG00000250815, ENSG00000250853, ENSG00000250910, ENSG00000250938, ENSG00000250962, ENSG00000250984, ENSG00000250995, ENSG00000250997, ENSG00000251003, ENSG00000251011, ENSG00000251131, ENSG00000251159, ENSG00000251161, ENSG00000251171, ENSG00000251276, ENSG00000251296,
ENSG00000251298, ENSG00000251301, ENSG00000251312, ENSG00000251348, ENSG00000251360, ENSG00000251361, ENSG00000251396, ENSG00000251436, ENSG00000251445, ENSG00000251455, ENSG00000251458, ENSG00000251484, ENSG00000251504, ENSG00000251513, ENSG00000251518, ENSG00000251523, ENSG00000251526, ENSG00000251529, ENSG00000251535, ENSG00000251537, ENSG00000251569, ENSG00000251604, ENSG00000251614, ENSG00000251638, ENSG00000251661,
ENSG00000251675, ENSG00000251682, ENSG00000251685, ENSG00000251822, ENSG00000251967, ENSG00000252139, ENSG00000252211, ENSG00000252296, ENSG00000252409, ENSG00000252569, ENSG00000252804, ENSG00000252868, ENSG00000253105, ENSG00000253111, ENSG00000253125, ENSG00000253172, ENSG00000253173, ENSG00000253186, ENSG00000253227, ENSG00000253257, ENSG00000253320, ENSG00000253330, ENSG00000253348, ENSG00000253374, ENSG00000253379,
ENSG00000253390, ENSG00000253395, ENSG00000253410, ENSG00000253438, ENSG00000253455, ENSG00000253477, ENSG00000253480, ENSG00000253483, ENSG00000253507, ENSG00000253535, ENSG00000253549, ENSG00000253552, ENSG00000253553, ENSG00000253582, ENSG00000253603, ENSG00000253606, ENSG00000253617, ENSG00000253618, ENSG00000253633, ENSG00000253669, ENSG00000253688, ENSG00000253695, ENSG00000253702, ENSG00000253711, ENSG00000253720,
ENSG00000253777, ENSG00000253784, ENSG00000253819, ENSG00000253852, ENSG00000253865, ENSG00000253879, ENSG00000253887, ENSG00000253899, ENSG00000253923, ENSG00000253959, ENSG00000253981, ENSG00000253997, ENSG00000254010, ENSG00000254027, ENSG00000254064, ENSG00000254067, ENSG00000254091, ENSG00000254131, ENSG00000254170, ENSG00000254197, ENSG00000254233, ENSG00000254271, ENSG00000254275, ENSG00000254286, ENSG00000254297,
ENSG00000254314, ENSG00000254328, ENSG00000254336, ENSG00000254352, ENSG00000254363, ENSG00000254367, ENSG00000254388, ENSG00000254433, ENSG00000254453, ENSG00000254454, ENSG00000254483, ENSG00000254512, ENSG00000254553, ENSG00000254554, ENSG00000254607, ENSG00000254610, ENSG00000254635, ENSG00000254670, ENSG00000254678, ENSG00000254680, ENSG00000254692, ENSG00000254699, ENSG00000254708, ENSG00000254732, ENSG00000254762,
ENSG00000254771, ENSG00000254779, ENSG00000254789, ENSG00000254791, ENSG00000254816, ENSG00000254842, ENSG00000254853, ENSG00000254854, ENSG00000254860, ENSG00000254892, ENSG00000254906, ENSG00000254929, ENSG00000254966, ENSG00000254979, ENSG00000255007, ENSG00000255014, ENSG00000255045, ENSG00000255054, ENSG00000255063, ENSG00000255073, ENSG00000255104, ENSG00000255105, ENSG00000255121, ENSG00000255128, ENSG00000255136,
ENSG00000255139, ENSG00000255141, ENSG00000255145, ENSG00000255159, ENSG00000255169, ENSG00000255182, ENSG00000255198, ENSG00000255207, ENSG00000255234, ENSG00000255236, ENSG00000255254, ENSG00000255280, ENSG00000255292, ENSG00000255308, ENSG00000255311, ENSG00000255326, ENSG00000255396, ENSG00000255400, ENSG00000255432, ENSG00000255439, ENSG00000255507, ENSG00000255508, ENSG00000255513, ENSG00000255515, ENSG00000255517,
ENSG00000255533, ENSG00000255568, ENSG00000255639, ENSG00000255663, ENSG00000255666, ENSG00000255703, ENSG00000255763, ENSG00000255786, ENSG00000255790, ENSG00000255823, ENSG00000255830, ENSG00000255835, ENSG00000255864, ENSG00000255872, ENSG00000255885, ENSG00000255892, ENSG00000255899, ENSG00000255921, ENSG00000255958, ENSG00000255966, ENSG00000255992, ENSG00000256028, ENSG00000256030, ENSG00000256073, ENSG00000256077,
ENSG00000256083, ENSG00000256098, ENSG00000256100, ENSG00000256148, ENSG00000256155, ENSG00000256164, ENSG00000256176, ENSG00000256181, ENSG00000256206, ENSG00000256237, ENSG00000256262, ENSG00000256311, ENSG00000256372, ENSG00000256377, ENSG00000256407, ENSG00000256450, ENSG00000256464, ENSG00000256482, ENSG00000256500, ENSG00000256552, ENSG00000256566, ENSG00000256591, ENSG00000256594, ENSG00000256627, ENSG00000256632,
ENSG00000256637, ENSG00000256640, ENSG00000256643, ENSG00000256646, ENSG00000256681, ENSG00000256745, ENSG00000256769, ENSG00000256803, ENSG00000256825, ENSG00000256835, ENSG00000256837, ENSG00000256843, ENSG00000256861, ENSG00000256927, ENSG00000256943, ENSG00000256950, ENSG00000256966, ENSG00000256969, ENSG00000256972, ENSG00000256982, ENSG00000256987, ENSG00000257037, ENSG00000257052, ENSG00000257097, ENSG00000257114,
ENSG00000257126, ENSG00000257135, ENSG00000257155, ENSG00000257157, ENSG00000257179, ENSG00000257221, ENSG00000257228, ENSG00000257252, ENSG00000257287, ENSG00000257303, ENSG00000257319, ENSG00000257327, ENSG00000257341, ENSG00000257345, ENSG00000257355, ENSG00000257379, ENSG00000257390, ENSG00000257426, ENSG00000257433, ENSG00000257477, ENSG00000257489, ENSG00000257503, ENSG00000257512, ENSG00000257520, ENSG00000257526,
ENSG00000257545, ENSG00000257582, ENSG00000257624, ENSG00000257648, ENSG00000257649, ENSG00000257674, ENSG00000257683, ENSG00000257767, ENSG00000257773, ENSG00000257800, ENSG00000257808, ENSG00000257818, ENSG00000257830, ENSG00000257839, ENSG00000257847, ENSG00000257878, ENSG00000257896, ENSG00000257900, ENSG00000257921, ENSG00000257951, ENSG00000257953, ENSG00000258017, ENSG00000258064, ENSG00000258086, ENSG00000258101
